# Immune cells, Breast

Organism: Mus musculus
Source: singleCellBase
Tissue: Breast

Markers, PMID 32455670 (1):
- Ptprc (protein tyrosine phosphatase receptor type C)

Papers: Single-Cell Transcriptomic Analysis of Tumor-Derived Fibroblasts and Normal Tissue-Resident Fibroblasts Reveals Fibroblast Heterogeneity in Breast Cancer
